Set: 17711579-Table1a
Species: Homo sapiens
Database: Harmonizome dataset GeneSigDB Published Gene Signatures
Study: PMID:17711579
Link: http://genesigdb.org/genesigdb/signaturedetail.jsp?signatureId=17711579-Table1a
Set type: PubMedID
Association: gene-PubMedID associations by PubMedID of publication reporting gene signature
Measurement: association by data aggregation

Genes (26):
- ASTN2 (astrotactin 2)
- CASP8 (caspase 8)
- CCNG2 (cyclin G2)
- CDC14B (cell division cycle 14B)
- CTNNB1 (catenin beta 1)
- DGKE (diacylglycerol kinase epsilon)
- EGR1 (early growth response 1)
- ERBB4 (erb-b2 receptor tyrosine kinase 4)
- ESR1 (estrogen receptor 1)
- GAS1 (growth arrest specific 1)
- GML (glycosylphosphatidylinositol anchored molecule like)
- GPR87 (G protein-coupled receptor 87)
- HDAC9 (histone deacetylase 9)
- IGF1R (insulin like growth factor 1 receptor)
- IL2 (interleukin 2)
- MAPK8 (mitogen-activated protein kinase 8)
- MBD4 (methyl-CpG binding domain 4, DNA glycosylase)
- NAV3 (neuron navigator 3)
- NOTCH1 (notch receptor 1)
- PIAS2 (protein inhibitor of activated STAT 2)
- PIK3CA (phosphatidylinositol-4,5-bisphosphate 3-kinase catalytic subunit alpha)
- PTK2 (protein tyrosine kinase 2)
- PTPRO (protein tyrosine phosphatase receptor type O)
- SMARCB1 (SWI/SNF related BAF chromatin remodeling complex subunit B1)
- STARD4 (StAR related lipid transfer domain containing 4)
- TRIM22 (tripartite motif containing 22)
